Set: Cerebral folate deficiency
Species: Homo sapiens
Database: Enrichr library Rare Diseases AutoRIF Gene Lists
Set type: genes associated with a disease
Resource: https://amp.pharm.mssm.edu/geneshot/

Genes (188):
EN2 KCNQ1 SRC EGR1 FAS SLC19A3 CAD SOD1 PCNA PRKN INS SHH CRY2 KY STAT3 SCD TYR BID FGF3 COMT AFF2 PEMT GSTM1 FMR1 SQSTM1
FOXG1 PSEN1 DMAP1 GPI NTS HLA-DRB1 MARCO ATG2B TRIM71 TNF HPRT1 MMACHC RAN GRIN2B SLC19A1 LAMP2 MAT2B CTRL FOLH1 BORA ATG13 F2 TMPRSS6 SIRT1 KCNH1
CA1 CASP8 NFE2L2 BAG3 MMD ITPR1 CA3 NUCLEOLIN CALB2 BDNF RFX3 FES NPC1 PTCH1 CASP3 ATP6V0A2 ATG4C IL6 ATG14 ATG12 GLI1 ADAM9 CRY1 PYY MBP
ATG3 EPO PAH RFC1 SLC19A2 GLI2 MARK2 DNMT3B CBLC GFAP BECN1 MTOR UBC PNPO TF MME FADD TFAM CNP UNG IDE CBS RHO C5 TG
CRP NOS2 OCM MECP2 ALDH7A1 CHAT ACE IGFBP3 APEX1 RELN FTCD RPE SLC46A1 FOLR1 PGC MOG PEG3 GRIA1 TAT SMPD1 SNRPN GCLM MMP9 PER2 APOE
LGI1 SLA FOLR2 CPM VIT SNRPF CCR4 NGF HDAC4 STAR OLAH ANKRD11 ABCG2 MAOA CBL MALL DIP2B OMD CD4 CYP19A1 SRM VIP MTHFD1L BAX NF1
TPO LPA F9 MTHFD1 BACE1 PI15 CFD DDC DNMT3A ABR MTRR POLG VDR CD320 LPO CAST DVL1 DDAH1 IL10 ATG10 PAX3 CASP9 SKI TERT MTR
LCMT1 PPP2R3A PTH SHMT1 DHFR BHMT ATG5 MTHFR GPX1 APP S100B PNKP ADAM10
